Sleeplessness/insomnia 1200
Homo sapiens, Enrichr library UK Biobank GWAS v1

Set type: genes mapped to variants associated with a trait
Resource: https://www.ukbiobank.ac.uk/tag/gwas/

Genes (47):
ADO ARPP21 AS3MT CHCHD3 CNNM2 CXXC4 DAB1 DIAPH3 FANCL FOXP2 FTCDNL1 GPR139 GPR146 GPR75-ASB3 HEXIM1 IPO9 IQCH KLHDC8B LIN28B LMO4 LRPPRC LSAMP MAP2K5 MEF2C MEIS1
MSRA MVK NMT1 NUDT12 OSBP2 PAX8 PHF2 POLG POU3F4 RBM6 RPS6KA6 SLC68A1 SLC6A15 SLC6A3 SMAD5 SOX1 STAT6 TBC1D21 TCF4 TET2 ZEB2 ZNF585B
